Disease: hereditary spastic paraplegia 3A
Species: Homo sapiens
Database: GenCC gene-disease validity submissions
Identifier: MONDO:0008437

Genes (1):
- ATL1 (atlastin GTPase 1): definitive (semidominant, Ambry Genetics); strong (autosomal dominant, Labcorp Genetics (formerly Invitae)) PMID:11685207 PMID:12499504; supportive (autosomal dominant, Orphanet) PMID:11685207; definitive (autosomal dominant, G2P) PMID:35925862; 1 more
